SKN
Homo sapiens, Enrichr library DepMap CRISPR GeneDependency CellLines 2023

Set type: genes whose CRISPR knockout reduces the fitness of a cancer cell line
Resource: https://depmap.org/

Genes (248):
EIF5B BRCA2 EFR3A FOSL1 SSBP1 AMY2A RFWD3 ANAPC13 BRAT1 PPP4R3A HJV AKTIP H2AC25 C8orf33 CWF19L1 SLC2A1 RBM12 SEPTIN9 LLPH ERAL1 DUXA EEF1D VPS4A GMNN ICE2
WASHC2C SSBP3 LST1 CHTF18 UFM1 HSF1 KLF16 MOK CCDC12 CBLN1 XAGE3 PIK3CA ZNF469 USE1 SPMIP3 SGCE RPP25L IL18 RICTOR TCN1 UQCRQ SAMD4A METTL15 HIGD2A PIK3CB
GPX8 SHCBP1L NAV1 HMGA2 TSEN34 IDH3A BIRC6 DEPDC1 SHLD2 NDUFA2 UBE2V1 UCHL5 LSM12 KRTAP4-3 KDM8 LPO GOLGA6B JUN RNF168 RALBP1 PTDSS1 TCERG1 KRTAP10-9 EHMT2 KNTC1
OR4K1 TMEM167A ME1 SLX4 EAF1 SIVA1 XRCC1 PDCL CLK2 ZNF491 CYB5R4 EML6 VCL PARN ZNF181 GPR137C TLCD1 ABHD17A YME1L1 PTMS ARL4D OR4N2 CITED4 LELP1 NSMCE2
ITGAV PTK2 ZNF593 TEN1 ATP5MK REV3L HNRNPUL2 MANF NDE1 DROSHA THOC6 FBXO47 KIF18B SCYL1 UBE4B SLC44A2 AURKAIP1 UBA5 YEATS2 CIRSR SCNM1 STEAP2 ACTR3C ANKRD65 RNF25
KMT2B ESCO2 EIF3K EDC4 ARMC5 PSAT1 FAM9A SRRM2 POC1A SLC39A10 PPP6C INIP REG1A OR5M11 AK3 PRKRIP1 FOXC2 GTSF1 OR4C46 WDR73 TAF1D COG2 TXNRD1 PCED1B PPIH
POC1B AIFM1 PKN2 CDK6 EMC4 DICER1 ATP5MC1 CNOT9 SLC16A13 DEFB129 ARHGEF11 TUFM VPS54 ASCC3 C2orf76 TRIM46 PEX1 LRRC37A2 SMG8 LYRM2 CIMIP1 KCNJ9 ENPP7 STK40 RAC2
INS POLR1G STAT5A FERMT2 CD276 SLC25A38 COXFA4L2 CNOT6L KRAS COA5 OR7G2 INTS10 NUP35 PRKAR2A PRRC2A ZBED11 ABRAXAS1 INTS14 LARP1 NFRKB GPATCH1 CRACD VTI1B DHX35 VPS45
DRAM2 SLIRP ZRANB2 RARS2 RABL2A EMC1 SETD5 RELA CASP10 APEX2 ZFP69 PDZD4 MRPL9 MRPS6 SELENOW CROCC DNAH5 STAMBP ZZZ3 EIF3L BNIP3 ZFX ERCC6L CNOT11 ARID2
PPCS HAPSTR1 SYNCRIP ODR4 TOX4 PSMG1 UBA6 ARHGAP11A PRDX1 CDS2 RHOF CEPT1 MEIOC KPNA2 EPOP MRE11 HSD3B1 H2BC26 EP300 PRCC FAM50A HECTD1 AGAP9
